LRP1B (Homo sapiens): relations recorded in MSigDB transcription factor motif sets

LRP1B has its expression controlled by CREB1; FOXJ2; FOXN1; JUN; MAFG; NFE2; NFE2L1; NFE2L2; NFIL3.